Organism: Homo sapiens
Source: Harmonizome dataset COSMIC Cell Line Gene Mutation Profiles
Set type: cell line
Association: gene-cell line associations by mutation of gene in cell line
Measurement: gene mutation by data aggregation

Genes (318):
RPS4XP21, RHBG, ZDBF2, DPP8, KRT74, ANKS1B, MMP26, ZNF764, PKN2, DYRK1B, FOS, PDE1C, PIP5K1B, AHNAK2, SLC47A2, LRRC8E, SEC16A, ZFP64, KRTAP10-10, ZBTB18, CACNA1D, FANCM, HMCN1, TOP2B, MUC6,
PITX2, VPS41, ACTR3B, DNMT1, ZSCAN20, FBN2, MUC19, CER1, OR1B1, SUGP1, UBXN7, ITGA6, TLR1, TPTE2, GBP4, MYO18B, ADAM10, FCGRT, COL6A1, CCDC148, KLHL33, ATXN1, RBM19, ANK2, PRB1,
JADE2, MOSPD3, TMEM69, MTMR9, YTHDC2, SHROOM4, ZNF837, ZNF182, ZNF618, CWC27, KCNU1, AUH, USP16, RAPGEF2, CSNK1G3, NEFM, TRIP12, METTL15, KCNC2, FGF17, CHI3L2, ZNF429, NDRG4, TECPR2, PAX1,
CA1, EML6, UNG, LCA5, NSD3, TMLHE, AADACL4, TFR2, DNAH11, PNMA8B, THOC2, RARS2, XIRP2, DENND3, TFDP2, DET1, PIP4K2C, SLC7A9, AOX1, NFXL1, PEG3, OR1A2, COMP, NCAPD2, F10,
PCLO, URB1, CRIPAK, TRIM46, BCHE, ACOT4, KBTBD4, OR10H2, OR4C3, DMTF1, HRNR, OPHN1, TFAP2D, NEIL1, ADAMTSL2, PPDPF, EVPLL, MOB1B, SCN1B, PIK3R1, FZD1, MUC16, TCF7L2, PRR19, ZNF304,
SOBP, SPTA1, BRICD5, ZIM2, TNFAIP6, NUDT1, ZNF600, ZNF341, NLRC4, MROH2A, PTHLH, CLIC3, OR2A14, JMY, UGT3A2, WDR25, UACA, PRPF6, BAZ2A, KIR2DL3, CADPS2, VPS13D, PDGFA, FBP2, CACNA2D4,
IRS1, MROH2B, SLC9C1, UNC80, PAFAH1B2, NEK9, FCGBP, CNOT12, LAMB4, ZDHHC8, ZNF503, TSHZ1, ARID5A, GFRA1, SI, OC90, XIRP1, CD200R1, MAP1B, ECM1, EMILIN2, TRIM9, CSMD1, SNTG1, DYDC2,
MCM7, AAAS, UNC13C, HS3ST3B1, WDR91, LAMA5, TBC1D8B, UBE3A, CPXM2, TAS2R43, HDHD5, PPIL2, HNF4A, WNK3, COL20A1, GPR65, IFNLR1, TENM2, DCC, ABCC4, RAB4B, BBOX1, HCFC1, EXOC6, SEMA4F,
BCO1, LRRC46, MTA2, DNAH9, RELT, UGT2A3, SAGE1, ZNF786, BIRC6, EML5, SLC5A2, GPR39, POLK, GCNA, PRRC2A, PKDREJ, EYS, SLC25A37, ZNF721, RUNX1T1, ANP32E, MYO9A, TBL1X, NLRP12, COL26A1,
FNTA, RRBP1, RIPK4, TAS2R8, DNAH14, LAMA1, PCBD1, PPP2R1A, XKR7, ESYT3, TGFBI, FRG1BP, HMGN5, PDZD7, COL6A5, EPG5, USP42, CAMK1G, CLUH, SOX9, LAMA4, VCP, CRYBG3, PDHA1, MAP2,
NEXMIF, GGNBP2, APOB, IRAK2, NOD1, QSOX1, SNRPB, FGA, STX19, COL9A1, MST1, NR1H4, HLA-DQB1, COPG2, HHLA1, SKOR2, KNL1, SOWAHB, HACL2, WDR11, MYT1L, CSPG4, LMTK2, PCDHA6, XK,
EPRS1, TMPRSS11E, TP53, CPED1, KIR2DL1, IQCE, KLHL29, KRTAP1-1, COL6A2, TARS1, C1GALT1C1, KCNH6, PTPN13, RYR3, DGKG, PLEKHF1, SIMC1, VAV3, SMARCC1, CCDC39, PRRT3, DBR1, LILRB3, CDK17, TBC1D30,
PDE6A, RGS7, OR4C12, TTN, MMD, DYNC1LI1, KIAA1671, ITGA2B, CPT1B, FLG2, CD79B, SORCS1, PLXNB2, MATN3, SGO2, HSPA9, BARX2, FN1

Gene set: OVCAR-3
